GO term: regulation of exocytosis
Species: Schizosaccharomyces pombe
Database: Gene Ontology annotations
Description: Any process that modulates the frequency, rate or extent of exocytosis.
Identifier: GO:0017157
Parent terms: is a regulation of vesicle-mediated transport; is a regulation of secretion by cell
Regulates: regulates exocytosis
Child terms with annotated genes: positive regulation of exocytosis (1)
Aspect: biological process
Evidence codes: IEA electronic annotation; TAS traceable author statement

Genes annotated directly (1):
- rho3 (Rho family GTPase Rho3): involved in, TAS PMID:12930742; IEA

Further genes annotated to more specific terms (1):
orb6
